Organism: Homo sapiens
Source: miEAA, miRTarBase mature

microRNAs (83):
hsa-miR-124-3p, hsa-miR-1273h-5p, hsa-miR-1285-3p, hsa-miR-129-5p, hsa-miR-1304-5p, hsa-miR-1305, hsa-miR-144-5p, hsa-miR-149-3p, hsa-miR-186-3p, hsa-miR-186-5p, hsa-miR-196a-3p, hsa-miR-19a-3p, hsa-miR-19b-3p, hsa-miR-2113, hsa-miR-25-5p, hsa-miR-3065-5p, hsa-miR-30b-3p, hsa-miR-30c-1-3p, hsa-miR-30c-2-3p, hsa-miR-3122, hsa-miR-3133, hsa-miR-3187-5p, hsa-miR-3197, hsa-miR-338-3p, hsa-miR-3609,
hsa-miR-3689a-3p, hsa-miR-3689b-3p, hsa-miR-3689c, hsa-miR-383-5p, hsa-miR-3913-5p, hsa-miR-4282, hsa-miR-431-5p, hsa-miR-4310, hsa-miR-4477a, hsa-miR-450a-1-3p, hsa-miR-4696, hsa-miR-4711-3p, hsa-miR-4726-3p, hsa-miR-4728-5p, hsa-miR-4733-5p, hsa-miR-4744, hsa-miR-4793-3p, hsa-miR-5008-5p, hsa-miR-510-3p, hsa-miR-5189-5p, hsa-miR-520g-3p, hsa-miR-520h, hsa-miR-541-3p, hsa-miR-548ah-5p, hsa-miR-592,
hsa-miR-595, hsa-miR-597-5p, hsa-miR-603, hsa-miR-607, hsa-miR-612, hsa-miR-6507-5p, hsa-miR-6512-3p, hsa-miR-6513-5p, hsa-miR-654-5p, hsa-miR-661, hsa-miR-6720-5p, hsa-miR-6721-5p, hsa-miR-6759-3p, hsa-miR-6765-5p, hsa-miR-6779-5p, hsa-miR-6780a-5p, hsa-miR-6785-5p, hsa-miR-6788-5p, hsa-miR-6799-5p, hsa-miR-6844, hsa-miR-6860, hsa-miR-6883-5p, hsa-miR-7106-5p, hsa-miR-7157-5p, hsa-miR-766-3p,
hsa-miR-7703, hsa-miR-7977, hsa-miR-8055, hsa-miR-8064, hsa-miR-8485, hsa-miR-873-3p, hsa-miR-887-5p, hsa-miR-939-3p

microRNA set: DSEL
